Organism: Homo sapiens
Source: Harmonizome dataset Reactome Pathways
Set type: pathway
Association: protein-pathway associations from curated pathways
Measurement: association by literature curation

Genes (22):
ZIC3, POLR2G, STAT3, POLR2F, POLR2C, POLR2A, SOX2, CRIPTO, EPHA1, NANOG, POLR2I, POLR2J, POLR2D, POLR2H, POLR2E, FOXD3, POLR2L, POLR2B, POU5F1, FGF2, POLR2K, NR6A1

Gene set: POU5F1 (OCT4), SOX2, NANOG activate genes related to proliferation
Link: http://www.reactome.org/PathwayBrowser/#/R-HSA-2892247
